Set: Sphingolipid Metabolism WP370
Species: Saccharomyces cerevisiae
Database: YeastEnrichr library WikiPathways 2018
Set type: genes taking part in a curated pathway

Genes (16):
AUR1, CSG2, IPT1, LAC1, LAG1, LCB1, LCB2, LCB3, LCB4, LCB5, SUR1, SUR2, TSC10, YDC1, YPC1, YSR3
